# CTCF BONEMARROW MM9

Organism: Mus musculus (genes given as human orthologs)
Source: ChEA3, ENCODE ChIP-seq library
Content: genes bound by the factor in one ENCODE ChIP-seq experiment

Putative targets (1692):
TTPAL, EPHB3, HEMK1, MYO19, TMX2, IVNS1ABP, ZEB2, TTC14, EXTL3, TPRKB, PLCB3, BCL2L13, UBE2I, B3GNT2, NABP1, KIF17, TSPAN18, TNS1, SLC39A8, GIMAP5, HNRNPC, PRDM1, ATP6V0B, GCC1, DYNLT5,
CTSC, MAP4K5, DDX50, SWSAP1, CLCC1, IMP3, PPM1L, NLRX1, ROR1, MLH3, ACSS2, CCNB1, VEZT, RNF34, TAF6L, ABHD14B, PXYLP1, SCARA5, IMP4, HSPA8, DCAF6, DNAJB9, PPP2R5B, PTPN9, EMC4,
RPS17, ECD, RUFY4, CNTD1, NAPEPLD, CXCL3, MAGEB3, RPL22, FAM156A, POU2F1, PKLR, KIN, FHIP2B, PPP1R3B, KLHL11, KANSL1, DNAJC22, PLPP6, NKD2, VPS52, FBXO9, SLC2A1, LRRC36, CDC26, THRA,
NFE2, CHEK2, SPATA3, WDR59, MARF1, DKC1, RSF1, BBS10, STOML2, CPTP, TMEM229B, DYNLL1, ATXN1L, KCTD12, CRLF3, DAP3, SLC9A4, LYZL4, NSMCE4A, FLVCR1, CTSO, SLC52A2, DIPK1A, WDR33, MARCHF7,
KREMEN2, ARF6, STMN1, CD72, YIPF6, STK40, EGR1, CUEDC2, ABHD16A, TIMP2, AP2B1, SPOCK1, NPHP3, ST6GALNAC4, C1GALT1, GTSF1L, NUB1, NME6, RCBTB1, IP6K1, PIDD1, LIMK1, ANAPC16, CNMD, PDE5A,
P4HA1, TRIB2, ASCL4, NAP1L1, RABAC1, TPT1, ELAC1, CCDC77, CPT1A, RTBDN, MAT2A, AVL9, KMT5B, DNPEP, GPR176, NUP205, CMTM3, NFKBID, LIMK2, IKZF1, ZC3H12B, PPME1, SORL1, NAAA, SLCO5A1,
IDH3G, PSIP1, ITGA10, TBC1D2, HEBP2, NEDD4, ITPA, PPP1R9B, SRSF1, RPRD1B, CROT, TMEM109, PSMF1, PRKAA1, WDR89, DBT, ZBTB12, CENPC, CAB39, VWCE, ELL2, ITIH1, WIPF2, CAPN2, RELL2,
OXNAD1, COL27A1, GTPBP2, OTULINL, CDCA4, MYL12A, RPS9, RPL10, ABTB1, ZFHX3, NDUFA12, UBE2T, USP16, UBAC2, SRXN1, USP36, EPG5, AQR, CENPB, OAZ1, PALM, LPCAT3, GALNT10, PLD2, TTLL13,
SLC16A11, CCDC126, CPSF4, IGFBP7, SCPEP1, SLC16A3, RNF215, TMEM65, CYP1B1, SNHG11, UQCRC2, ANK1, MED19, SEC14L1, DAZL, CYP1A1, NAA35, MED18, SESN3, FAM219A, PDXDC1, ARHGAP45, RPL14, TMEM208, CYBA,
MTHFD2, FADD, MRPL1, SLC25A5, CFAP100, MAD1L1, RPS14, MRPS18B, DNMBP, GAREM2, CLCN3, SOS2, REPS1, CD276, FAM151B, ANXA7, NXPH3, BCL7C, CDC25A, ZYX, ITPRIP, DUSP10, P2RX4, CILK1, RUNDC1,
PFKFB3, SNORA44, SLC38A7, ARRDC1, KIF9, ASCC1, B4GALT3, FLII, ARHGAP17, PAIP1, TMEM138, RCOR3, ZMIZ1, RUNX2, ANKRD44, ABRAXAS1, ZFC3H1, USH1G, SLC38A10, NECAB2, ACOT9, TCEANC, LRIG2, TTC19, CCDC6,
MAN2A2, C2CD3, GPR146, ALPK1, C1QL4, ROM1, PPFIBP2, TEKT5, BCL11A, MANF, MARVELD3, JAK2, POLR2H, MIPOL1, SNAPC2, AZIN1, SLITRK5, NIPAL3, NUP58, ADRA2A, SLC1A5, EEF2K, PTPRE, HPS1, CCNL1,
ANAPC2, TPGS1, METTL2A, VCPKMT, ADCK2, SIK1, PNP, RTN4, KXD1, POLR3H, GLIPR1L1, RNASEL, LRRC15, ABT1, NAA80, CRCP, MMP17, MTHFD1L, PPP1CA, CUL4A, DAAM1, CD81, CHAC1, GIGYF1, DRC8,
CUEDC1, AP1M1, OCM, EML3, CD320, ILF2, RMND5A, KMT2E, DOCK8, JRK, DNAAF4, MINPP1, EIF5A, CIDEB, CTDSP1, SLC25A10, CXCR4, RWDD3, SMG7, CHADL, MAD2L2, CHMP1B, NDST1, SDF4, CCDC122,
NSG2, CEBPB, AP4M1, APC, RFC2, ERAP1, ULK4, NRDE2, PRKAG3, CLPB, JAG2, UBIAD1, GNL3L, OLFML3, DEF6, BOLL, ANP32B, TATDN3, ATF3, TMEM179B, BICDL2, H2AC21, LHFPL7, STK25, ZFR,
SETMAR, UBE2L6, SRP14, TMEM147, ITGA9, G0S2, AP1S2, CCDC47, FARP1, FAM222A, PRRG2, CSF1R, CPNE2, NUP210, ST8SIA1, ERAL1, MIF4GD, FHIP2A, CIC, NGDN, TMED3, EXO5, FAM171A2, NCK1, SPICE1,
ASPH, AMFR, PREP, CATSPER2, CYB561A3, SCAF11, SPRED2, HLTF, TPD52L1, TCEA2, FAM227A, UBR7, NRIP1, LRWD1, ATP1A1, UGDH, FAM221A, MSL3, ZBTB39, CCT7, IKBKG, GADD45GIP1, TPD52L2, BRWD3, YPEL5,
UVSSA, ATP8A1, PCDHGB5, RFLNB, PPP4R3B, CDC25B, CDK5R1, CASP2, IFIH1, CCNY, SIK2, SETD2, CLIC4, RWDD2B, POLR1F, TOMM40L, NRTN, PI4KB, GRK5, MRPS2, IRF3, IFT25, TRAPPC6B, FNBP1, HTR1B,
BCL9L, DUOXA1, HSD17B8, RND3, FBXL22, SRGAP1, TAFA2, VIPR1, PCNX1, GAS2L1, PPFIA4, FBXO33, USP2, WDFY4, SPOP, CPNE4, ZCCHC7, CERK, MAP7, PRLHR, XRCC5, TSHR, TCAF2, PAQR8, SNORA17A,
ACIN1, MUTYH, NARF, PLCL2, CCDC42, PSMD7, SLC37A2, LY6G5B, FAM124A, MAP3K3, NAPRT, UBE2S, RGL2, PDS5A, USP42, ERH, CEBPD, H6PD, HEXIM2, ACAP1, RPL13A, EIF1AD, RRS1, DYRK3, RWDD1,
SLC16A13, PTPN2, SLC7A7, PPT1, FOXRED2, SPAG7, FOXK2, PTPRM, TFAP4, CLU, CD300LG, ICOSLG, COIL, DCTN6, ARMC10, AP3D1, CAT, MESP1, FBXO32, DEPTOR, RPL7L1, PRSS50, RPL37, SWAP70, ATP7A,
SMPDL3A, NDUFB5, PGAP2, PADI2, PPM1H, UFL1, PTP4A2, GOT1L1, OSM, VPS16, NDUFAB1, JDP2, FGFR2, RHBDF2, PTCD1, PCIF1, RNF139, PDIA3, KAZALD1, ABCD4, APBA1, PIP5K1B, RPS18, TMEM123, BCL2L12,
RRP15, BSG, MAN2A1, B3GALT6, DAPK2, FBXL9P, DUSP28, BAG5, KIF13B, CAMKMT, FBXO42, WNT11, RAB4B, ACOT2, CDK7, RNF13, HSCB, ARF4, SMARCC2, FAM161A, USP48, SETDB2, MAPK3, PPP2R2D, ZDHHC6,
NQO2, CAB39L, GFOD1, CIB2, MYH11, COG2, LRRK1, IL27RA, AARS2, METTL25, ATCAY, PAK1, SPOCK2, KDM3A, HIF1A, TRMU, RNF122, AP3S1, SLC61A1, TRIB3, COMT, MRPS23, SSNA1, MTRF1L, TTC7B,
ENC1, BTBD6, ACTL6A, PIGW, TNFRSF11A, QTRT2, APMAP, LIMD1, PTGDR2, OPA3, SOCS1, SATB1, CCDC163, KIF26A, FMOD, RETREG2, CNTRL, TPH2, PCGF1, BTBD10, DTD1, PLK2, UBR1, RFWD3, UQCRH,
HASPIN, ELF3, DAXX, HBEGF, LFNG, CTSA, PDCD2, CCDC102A, TMEM242, ZBTB41, THAP2, BTNL10P, NR2C1, MAP3K11, CCNA2, TARBP2, CELSR3, ATMIN, DAPP1, FANCE, VPS37B, SEC31A, SIK3, PGAP6, ITGB3,
E2F5, PRPF18, APOE, RNF8, N4BP2L2, MCTP1, ATP8B3, BTG2, PRADC1, HCN3, DNAH1, DPH1, ABCB8, RDH11, IFT46, CYRIB, SERAC1, TSC22D3, PCDHGA12, FN3K, RDH10, H2AC25, INAFM1, TNS3, ARL4A,
NXNL2, TDRD12, CCDC117, IRAK1, SCN8A, GSTO2, NRP1, MCM8, EHD1, EEF1AKMT2, MIR142, GNAI3, SNX17, CSGALNACT1, TBC1D10B, RHEBL1, CNOT3, PTGES3L, GHR, CARMIL1, HOMER3, SCNN1G, CNNM4, ST6GAL1, SNRPF,
ESS2, ARSB, PFDN5, SFPQ, RPS6KA1, MIR1199, PEF1, PPP1R10, CREG2, BEND3, KIZ, ZCWPW1, IRGC, PSMD11, ELOVL2, CEP128, CCRL2, MAML1, ANKRD6, KIDINS220, CBX2, YJU2B, MTUS2, PCNX2, MEF2D,
SSBP1, FRG1, MRPL47, MAPKAPK3, DISP3, WDR77, IQGAP2, GTF2H5, METTL8, MFSD8, TRAPPC2L, LACC1, CRYBA2, PIGC, COMMD6, MED11, NSL1, TSSK6, TIGD2, TUBA1C, TMEM87B, COL23A1, PPP1R7, ERCC3, RNF103,
TMEM51, NOP16, EPDR1, NOL12, DPH3, HOXC10, SNORD99, RPP21, NCKAP1, FANCA, PHKG2, GCLM, ITGA3, CAPN1, USP47, SBNO1, LRRC41, ANO10, BBC3, BMP1, GGA1, DLGAP5, MYCN, HSPA13, HYAL3,
TNFRSF21, SYS1, NDUFS8, EIF2D, PPA2, IL20RA, TUBA4A, GALNS, NUP107, CD24, RFC4, RAMAC, GATAD1, GATD1, MAP3K5, HIGD1A, VMA22, PARP16, RPL32, UQCRQ, ASAP2, TRIM14, HMCN1, ZSCAN22, PHLPP1,
SLC12A9, C2CD4B, MICU1, AMH, CDK18, PLPP2, MPC2, SLIRP, TUFM, NRG2, UQCR11, TRIM50, DAGLA, DHRS7, ZC3H15, RO60, ATPSCKMT, AGRN, TGFB1, EPHA1, MTHFD2L, KBTBD8, CNEP1R1, SEMA3G, SRF,
SIRT4, LNX2, CASP8, ZCCHC9, PNO1, DACT3, MIS18BP1, NAA20, QARS, MIR762, EFR3A, MRPS26, RIPK1, CMTM6, STRADA, TTLL6, ATOX1, OXCT1, DENND4A, DENND10, SLC29A3, RASGRP1, SECISBP2, SRSF3, ALDH5A1,
CCDC59, SPAG6, HAUS7, RPP30, CSNK2A2, TMEM11, DOK1, WDR5, GUF1, CDK20, C2CD5, ZMYM2, MAST1, NCKIPSD, BOD1L1, TSLIG3A, RASL11A, SLC35D2, TOMM22, DENND2D, SRSF5, BST2, SLC46A3, SLC2A3, MTNR1A,
VKORC1, MYL6, S1PR1, PRPF38B, MAPKBP1, ZBED3, GRK2, MC3R, PFKL, PIH1D1, CSF1, RAPGEF3, COX7A2, CBR3, PRSS57, SMIM1, DVL1, APEX2, LEPROTL1, SERTAD1, KLF6, MORN3, DCPS, AAK1, STK35,
COA3, HAUS8, NUP153, CDC37, ACADVL, PAIP2B, PCED1A, PRRC2C, SGF29, ZSWIM7, TAF11, NPAS4, INKA1, ELMO1, MAP2K7, TMEM62, DNASE1L3, NUPR2, TCF3, CCDC142, SNX32, ARMC1, SOX15, RNU11, SGCE,
SNX33, SYNM, EDARADD, XPA, TMEM141, HSH2D, TOMM5, NOSIP, UCK1, NES, MAP3K15, DNMT3A, MGAT5B, CPPED1, CDCA5, CDKN2B, PEG10, NADK, ARHGEF28, ARHGEF39, CTCF, LRRC42, EXOG, CRK, CD164,
PPP1R8, SYCP2, SNORA16A, GDPD1, TTYH1, TOB2, ADPGK, ATP5F1C, MIDN, WDR26, PLXNC1, SNX11, PIR, MIR129-1, MREG, CRIP1, ATP5PB, MAPT, AUP1, RRM2, GDA, POLM, COPS5, RADIL, UFSP2,
CNNM3, RPRD1A, MMADHC, RPL38, TRAF5, BRPF3, R3HCC1L, NDUFV1, GSTM1, TNFRSF18, SNX16, MTCP1, CAMTA2, LYL1, MIIP, CNPY3, SDAD1, FNTA, PIK3C2B, CTSH, PWP2, ADSS1, FIGNL1, LETMD1, PPP2R2A,
ZFPL1, SFN, MRPL23, NEU1, LRFN2, NFATC1, PPIP5K2, AADAT, TMEM67, CYB561D1, BBS2, OLFML2A, MDP1, ATF1, SF3A3, RABIF, RBM15B, DSEL, TRIO, NSUN4, PRKAG1, AP5S1, AMZ2, H4C3, MED15,
IRAG1, LAMTOR4, TINF2, GZF1, XYLB, UQCC2, NDUFB7, EEF1G, SPIN1, SLC25A20, GGT5, CCPG1, BTBD16, MYNN, UNC13D, SULF2, CNOT9, HSPB9, INTS4, SYCE2, SCARB2, AAMDC, ZSWIM8, SLC50A1, MIR145,
SERINC3, MERTK, ECT2L, SPTY2D1, KCTD19, DSTYK, CERS2, KMT5C, CBX7, ZC3H7A, ARMC5, THUMPD1, ISLR2, RNF207, PAFAH1B1, SMIM14, DDX20, SEC22C, CRYBG1, KIF23, MKKS, SLC30A5, SCN3A, CCDC138, MRPL12,
NR1H3, PLEKHA2, HEXIM1, MAD2L1, SQSTM1, TSC22D2, TSLIG3B, CDC73, MTDH, UTP3, RTN4R, RAD51, TM7SF2, RCC2, ACCS, STIP1, SFR1, ADAMTS7, MGAT1, TADA2B, RBM22, SSR4, SNORA61, PLCB1, RHOQ,
RHOV, RPL27, RPRD2, TSLIG3C, USP9X, PCDHGB6, YLPM1, FBXL6, AXIN1, RAE1, INTS11, SLC9A8, KCTD6, ADAP1, TMC6, ABCB4, UAP1, ELOVL7, BRIP1, PCNP, DUSP12, DPYSL3, FAN1, STAT6, ANKS1A,
AP1AR, GNA15, THRAP3, FASN, PPT2, GATB, YARS2, PACSIN2, CFAP184, KDM5A, GAREM1, NME1, PREPL, HCRTR1, TOE1, PLEKHG4, SLC22A23, SFXN3, DNLZ, WNT7A, PRKCB, HYLS1, SLC25A22, DDX42, MRPL33,
ARF5, UCHL5, FAF1, SLAIN2, SH3GLB2, TXNIP, CENATAC, AP1G2, EFCAB14, MMACHC, MIR148B, DCAF15, OCSTAMP, RALGAPB, ZFP64, WRNIP1, FAM131B, PRSS48, GALNT14, SLC16A10, TOX, RAB1A, RFC5, AGO1, DCP1A,
DCAF17, IDNK, MXI1, HS3ST2, MCPH1, SPNS2, PHYH, PDSS2, FAM3A, COG3, MGST3, PCID2, RPIA, NECTIN2, ARL11, BAG1, TMED4, ASNSD1, C1RL, PRR13, CREBBP, AFG1L, ZDHHC18, TMEM44, C12orf57,
PHACTR3, KLF13, EMG1, ITGA2, GLIPR2, YDJC, HECTD3, MBD1, SLC25A37, BSCL2, OCEL1, PEX10, N4BP2, PIGQ, MAPK8IP3, SKIC8, TAB1, LMTK2, SLX4IP, SLC6A8, TARS3, TGFB1I1, LGI1, PTGES2, GGT7,
PPP5C, XPO1, FADS2, PLEKHG2, TRAPPC3L, RBM39, PDCL, FAM43A, FGD6, NAA25, FGF13, DLL3, CDK5RAP1, NRARP, ADAM8, DHX34, PPP2R1A, NDUFV2, RPGR, TRPM2, ARHGAP26, SLC37A1, SYT7, NDRG3, DTYMK,
SH3KBP1, TMEM167B, LIG4, RRAS, FLVCR2, CNPPD1, ST3GAL1, NECTIN1, DHFR, ELOVL1, CCBE1, KCNQ5, MATN2, CCDC90B, SMAP2, RYR2, IRGQ, ARID2, FOXJ1, WIF1, RHBDD2, CDKL5, DPY19L1, EDAR, MOGS,
P2RX1, GNA14, METTL24, SSTR4, FBXO30, TMEM41B, MAX, SNORD110, SDK1, RNF43, KCNH1, ABHD14A, ARPC5L, APP, POLR1D, ARRB1, VTI1A, RSPH6A, HECTD1, PTMS, SLC39A9, EIF3M, ADORA2A, MVD, PCDHGA11,
MLLT1, TMEM82, NPRL2, TBC1D25, PDCD5, ATG12, HAUS4, COMMD1, F3, SKI, SYNE3, DRC2, KLHL24, SH2B1, CNTFR, TJP2, MYC, DUSP1, HNRNPH3, MEGF10, USB1, PCNX3, SLC25A28, DNM1L, MSL3B,
CPOX, TAF15, HMGN5, PRMT1, FXN, CELF5, GNG2, PKM, MRPL17, TUBA1A, RNPC3, MAP2K1, CPNE8, SEC24B, DNAJC5, RGS9, GMPPB, HIGD2A, MIR449C, ATXN2L, LRCOL1, CFAP43, VAMP5, APBB2, MIR718,
TAPBP, VWA8, NAA16, NASP, CAP1, CSPP1, SMIM13, PCDHGC3, TXNRD2, SPEF2, RMND5B, QSER1, IRF4, GRN, IFI30, TLE3, SUMO3, TLN1, CAMK1D, ENTPD7, BRK1, RPS6, RAB24, ASF1B, CCT5,
TMEM216, METTL21A, TMEM126A, RPS6KA5, CPED1, CALCA, GJD3, SGO1, NUP155, MAPKAPK5, MIR26B, PPFIA3, LAMC1, PIP5KL1, ATL1, MSH3, HTRA2, PXDC1, HIPK3, TAL2, GLE1, XPO4, DUSP8, RPL34, TMEM191C,
JPT2, RFC3, BIVM, DALRD3, EIF2B4, ISCA1, ZC3H3, HDAC5, ERBIN, MTFP1, KCTD7, ANXA5, RNF123, NEK3, ACKR3, MAP4K2, HIP1, CTBP1, GTF2IRD2, FLNB, DDX46, RENBP, SLC26A6, INTS10, NAPA,
BAMBI, SPG7, REC8, CALB2, TPST2, P3H4, FOXO6, TIPARP, UBE2E3, RPS6KA3, EDN1, PLEKHO2, GPSM3, CAPN8, IGSF9, CHMP1A, ALOX12, TYSND1, MIR484, MEPCE, TMED2, NEAT1, YAE1, NECAP2, UQCC5,
ATAT1, CLP1, NAA60, RNF181, RPS19, SLC4A8, FBXO47, CTDSPL2, TTC34, HNRNPH1, LRP10, WDR81, AKIRIN1, RHOU, PHB2, KPTN, ACOT11, NEURL2, RCAN2, MYO9B, ADAM17, TESMIN, VAMP4, SHCBP1, SLC38A2,
PLAUR, SLC25A1, ADNP, RCOR2, SAP130, NTRK1, PKN3, TENT5B, BDH2, THBS1, FAM168A, OCRL, HCN1, CAPN10, CYB561D2, KLHL18, CDK2AP1, DNAAF10, SELPLG, DAND5, DDB1, ZHX2, WNT1, IPO13, NDUFAF6,
GIN1, CXXC1, PCBD2, RNF141, UBE2QL1, TIMELESS, KMT5A, ST3GAL5, H3-3B, ETFB, UEVLD, PDE4A, SDC1, EEF1E1, YWHAG, PPP1CC, NT5C, NKPD1, CLPTM1, SYTL1, VPS11, P3H3, DUT, CELF1, PLCB2,
RIPOR3, STARD5, STXBP4, TTLL4, FBXL13, ZFP41, PALS2, UBXN6, B3GNT3, CYB5B, METTL27, LIN37, SNHG8, CST6, OXSR1, FBXO6, RASGEF1C, MCM7, RASAL1, TOR1AIP1, TWSG1, SNORA24, TIAL1, HES2, ADAR,
CARM1, TRPC4, LAMC3, MBD6, MARK4, HS3ST1, SLC5A6, TMOD4, TRMT6, TANGO6, ALDH16A1, LEMD2, MSRB1, METTL5, PRKAB1, ATG16L1, PTPRU, VTI1B, CLEC2D, CYTIP, DDX55, CEMIP2, TNFAIP8, SLC25A23, INTS5,
RDH14, FBXO3, OTUD1, PIK3AP1, ZDHHC1, PRELID1, SLC27A4, PDIK1L, CR1L, UFSP1, ATG16L2, CR2, ABCG1, BCL2L11, FABP12, FAM78A, FADS1, CRISP2, TLR5, SNCB, UQCRB, TRRAP, PCNT, SYPL1, SETD7,
GTPBP4, TLR2, SNAPC5, KCNIP2, COPZ1, TBC1D4, TUBB2A, ESYT1, ATRIP, MAP3K6, RPS15, PRSS41, LTBP1, RNPS1, SLC25A35, ZKSCAN5, ARHGEF17, ALKBH1, TTC9B, ULK2, RNF6, RNF19B, LRRC8C, SYNGR1, ETNK1,
MPDU1, NPR1, GNA13, FUZ, BAZ2A, PCDHGB7, WDR36, PLK3, ANKRD52, TNFSF14, RSPH1, SH3PXD2A, HSBP1, CPT2, TRAF6, SBK2, SPART, RPRM, SAP25, PTGR2, CNIH1, CXCL2, TM2D2, IDUA, MARS1,
OXR1, DUSP7, APPBP2, YIF1A, TSC1, VPS37D, FAM234A, COA8, ZFP2, TACC1, RFX2, CAPN5, FAM199X, CHMP5, PNMA1, BRCC3, FBXL15, TPCN2, SNAI1, STEAP1, SPSB2, TSPOAP1, SNRNP25, FLCN, SLCO3A1,
COX11, KCNJ11, NUP54, CREB3, ACLY, SLC75A1, TMEM92, C1S, ENTPD6, TCF25, CASC3, ADCY7, RHOT2, MSRB2, MTMR4, HNRNPL, IQCC
